# egfrdependent

Organism: Homo sapiens
Source: Harmonizome dataset GeneRIF Biological Term Annotations
Set type: biological term
Association: gene-biological term associations from literature-supported statements describing functions of genes
Measurement: association by literature curation

Genes (22):
ADAM17, CHIA, EGFL7, EGFR, EIF4EBP1, ENAH, HIF1A, HSP90AA1, IL6ST, MAPK1, MAPK3, MET, MMP14, MTOR, P2RY1, P2RY2, SGK1, SOX2, STAT3, VCAM1, VCAN, VEGFA
